Transcription factor: ZFP42 (ZFP42 zinc finger protein)
Species: Homo sapiens
Database: ChEA3 tissue library, muscle
Content: genes co-expressed with the factor in samples of this tissue

Co-expressed genes (300):
CATSPERB, RP11-526A4.1, RP5-1063M23.3, VWA5B1, IZUMO1, KCNG4, CRX, RP11-586D19.1, ACKR2, GTF2IP7, SEC14L6, PDCD6IPP2, C2orf92, ACOXL, RP11-52B19.10, LCN15, LRRC74B, MOGAT3, PTPN7, HAMP, NEK5, MS4A10, PRAM1, STMND1, XKR5,
MRPS17P1, ANKRD62, NANOG, CFAP221, AMD1P4, ZNF208, MORN3, KLK10, PIGL, ARL11, KLRK1, PRR19, COX6B2, AP006285.1, AP006285.2, CIMIP5, NLRP12, PRLHR, SLC4A5, HMGB1P39, CYP4F8, HERC2P4, AP005901.1, ADAM3A, TTC16,
CFAP74, SLC28A2, ONECUT3, ANKS4B, ACTG1P9, AC073333.1, DNAH9, HRH4, TMEM78, ERICH3, MYCBPAP, TERB1, LGSN, CIBAR1P2, LY9, CYP2B7P, AL136097.1, SPATA31C1, TAS2R4, ZNF157, ZNF99, ZNF66, RP11-583F2.1, CDC20B, ASZ1,
SLC36A3, SDR42E1, RHBG, AC017081.1, AC017081.3, ZNF675, ZNF430, BEND2, RNF222, UGT2B15, TTC6, SMG1P7, SPIB, BCORP1, ZNF429, UGT1A1, ZNF665, IQANK1, SPP2, ZNF257, SCLY, RP11-570L14.1, DDX25, STRC, RP11-77H9.1,
CTRC, MEIOC, SPIRE2, CNGB1, DLEC1, SMIM31, SCART1, AC105339.1, ZNF549, LINC02898, POU5F1B, GPR26, SNTN, RP11-483G21.3, CASP16P, IAPP, AF111168.1, TMPRSS12, FADS6, ZNF674, CFAP97D1, ZNF891, CTC-539A10.7, SGK3, HTR3B,
DMBT1L1, FFAR1, SPN, CATSPER2, UNC79, OR7E94P, SLC22A20P, MEFV, RP11-402K9.1, PPP5D1P, IRGM, ZBTB8B, LINC03042, ANKRD30B, SPATA31A7, PLPP2, CLNK, CNR2, ZNF70, AL023875.1, SPATA21, TMPRSS11BNL, RP11-480I12.9, TMPRSS11B, HTRA4,
CTB-134H23.3, ZNF321P, CORO2A, CYP4A11, BCL2L15, ZNF681, CCR4, ZNF100, ZNF713, AC111200.2, GRHL1, ZNF876P, RP11-15G8.1, NWD1, BNIPL, MAP3K15, ABCB9, ZNF726, POLN, HSP90AB7P, SAG, RP5-1000K24.2, TBC1D27P, FER1L5, ZNF492,
HOATZ, HMGB1P8, ZNF483, HSD17B2, DISP2, BNIP3P28, RP11-566K19.12, TTYH1, RP3-403A15.5, TBC1D30, AICDA, UQCRHL, NPFFR1, TSLIG3C, SACK1F, ZNF383, ALOX12P2, NDE1P2, AKR1D1, AC027612.3, PRR27, ZNF826P, SEC14L4, DOCK8-AS1, NLRC3,
RP11-286N22.8, AC016712.1, TPM4P1, LRRD1, CLUHP3, ZC3H12B, FRRS1L, TRMT10B, ATG10, TSPAN10, ZNF169, RINL, RP11-820K3.3, ZNF440, ACTG1P10, AQP6, MACROD2, ZNF506, RP11-192H23.4, KIR3DX1, AC109486.1, SYCP1, CCDC27, LPAL2, GLRA3,
G6PC1, CFHR3, NOTO, PMCHL1, LCTL, ZNF595, KLRG1, POTEH, NOX5, SLC60A1, SIGLEC10, LA16C-431H6.6, CTCFL, GRAMD4P7, AC019109.1, PLGLB1, BNIP3P37, CAPS, SPMIP5, AC156455.2, ILDR1, C2orf81, ZNF90P3, OR4F13P, USP49,
DBF4B, FBXO27, FAM106A, LAT2, CFAP107, RP11-503N18.5, ECT2L, ZNF774, TSEN2, KCNMB1, DFFB, TDRD12, GUSBP5, BORCS8, MCF2L2, ZNF101, HINFP, RIPPLY3, COL28A1, ZNF714, SANBR, PLEKHS1, CYP1A2, KCNJ14, GYG2P1,
ZNF626, PDP2, DIRAS2, KIF6, HMGN2P46, ZNF765, ZNF19, BCAS4, SLC71A3P, NPM1P8, DRAXIN, ARHGEF38, SLC44A3-AS1, SMG1P6, SDS, FLJ42102, CHST12, RP11-111M22.2, RP11-47I22.4, DNAAF1, RPL21P135, ABCC11, AC004813.1, ZNF347, FCRL2
